attachment of meiotic spindle microtubules to kinetochore
Candidozyma auris, Gene Ontology annotations

The cellular process in which spindle microtubules become physically associated with the proteins making up the kinetochore complex in meiosis.

Identifier: GO:0051316
Synonyms: attachment of spindle microtubules to meiotic chromosome
Parent terms: is a attachment of spindle microtubules to kinetochore; is a meiotic cell cycle process; part of meiotic metaphase chromosome alignment
Child terms with annotated genes: spindle attachment to meiosis I kinetochore (2); attachment of meiotic spindle microtubules to meiosis II kinetochore (1)
Aspect: biological process
Evidence codes: IEA electronic annotation

Genes annotated directly (1):
- B9J08_001348: acts upstream of or within, IEA

Further genes annotated to more specific terms (3):
- B9J08_001130
- B9J08_003424
- B9J08_004086
